Transcription factor: ZKSCAN2 (zinc finger with KRAB and SCAN domains 2)
Species: Homo sapiens
Database: ChEA3 tissue library, liver
Content: genes co-expressed with the factor in samples of this tissue

Co-expressed genes (300):
ZNF629, PARG, PDPR, CSNK2A1, ZNF322, THAP9, ZFP90, NOL10, HAPSTR1, CSNK1G1, EIF2AK3, CREB1, OBI1, CSNK1A1, BMS1, RP11-15H20.8, DHX57, UNC119B, CSPG4P11, ZNF518A, SMG1P6, PDPK1, STRIP1, PRIM2, RAB40A,
CHFR, ZNF845, PARGP1, AC092835.2, RP11-27I1.4, ALX3, SLC30A5, GAPDHS, RP11-611O2.3, CSPG4P10, ZNRF2P2, ZNF550, RAB11FIP2, DCP1A, GAN, MYLK4, SMURF2P1, RP5-1173I20.1, RP11-55J15.2, ALG10, RCN1, AC018804.6, OR2C3, RP11-23J9.7, VPS11,
ZNF512, ULK4P2, NT5C1B, RP11-113D6.10, RP4-777O23.3, NFATC3, RPL23AP81, CCDC150P1, KIF27, RBBP4P2, CERS6, RP11-274B21.13, RP11-453E17.3, CTC-250P20.2, CASP8AP2, PALB2, NAF1, TTBK2, RPL23AP34, AC093724.2, AC004381.8, PDXDC1, H3-7, FAM53C, RP11-295H24.3,
OR2A1, RP11-307N16.6, BMS1P4, CHSY3, RP11-885B4.2, RP11-100G15.12, GPN1, ZNF705EP, CTD-2666L21.1, RP11-303G3.6, CHRNB2, EDRF1, RPSAP41, OR7E126P, PCBP2P1, CCDC192, RP11-23J9.6, ZNF174, AC009120.3, AC144568.4, HSD3BP5, RP3-465N24.5, FAM91A1, AC010547.9, RP11-266K4.1,
DFFBP1, MRPS31P5, RP11-458D21.5, ZFAT, ARK2N, NANP, AC010642.2, DEFB109D, API5P2, PCBP2, CENPN, OR5BT1P, MLEC, CH17-478G19.2, AC027682.1, ZNF883, VDAC1P8, RIOX1, FGF10, FBP2, MYADML2, SUGT1P1, ANKRD18EP, BMS1P2, ST3GAL1P1,
CCL27, SVIL2P, AC243587.1, HMGN2P5, LINC03124, RP11-119D9.4, YTHDF3, MIPEPP3, BEND3P3, AC092798.2, MRPS31P4, C3orf80, PPP1R2, RP4-614O4.11, CSNK2A3, RP11-697N18.3, HMGN2P35, CTD-2313N18.7, MED28P7, TBC1D14, SCAMP1, WASHC2FP, IDI2, UBE2L2, GNRHR,
TIAM2, IFT70B, TMF1, GS1-259H13.13, TMEM200C, RIC1, LRP2BP, ZNF608, ST13P5, HNRNPA1P62, YAP1, ENPP7P4, CTD-2547E10.6, RPL13AP7, RP11-343C2.9, RP11-723O4.3, XX-FW81066F1.2, BMS1P21, GPR79P, HNRNPA1P7, RP11-322E11.6, ZSCAN32, RP11-407P15.1, PKD1L3, RP11-346J10.2,
DUXAP8, LA16C-306E5.2, CCDC179, AC005779.2, RP11-741G21.1, H3P4, ZNF267, ELOA, ZNF705A, ENPP7P1, LINC01347, NBPF1, GJA9, BP-2171C21.2, RP11-342A23.1, RP11-157L3.6, AC213203.1, HSFY2, HMGN2P28, ZMYM4, FBXL13, ATE1OSP, MRPL35P3, RP11-403F21.4, RPL13P6,
LRRC7, MUC22, EAF1, PTCHD3P1, FAM25A, SPINK7, GXYLT1P4, AC007228.8, NUS1P2, RP11-403I13.9, PDZK1P1, HCG22, RP11-572F4.1, CTD-2207L17.1, C1QTNF9B, RP11-403I13.4, RP11-508N22.9, CEP164P1, TSSK1B, OR6U2P, XKR7, RP11-84A14.6, AC025263.3, RP11-369J21.13, PGBD4P3,
PPP1R2P2, RP11-69H7.2, RP11-382B18.5, RP13-210D15.4, AC007389.1, PPP2R2D, RP11-123K3.4, ZNF839P1, RP11-15B24.3, CLCP1, RP11-1221G12.2, ZNF813, C5orf67, CA5B, FAM91A3P, RP5-937E21.8, EIF4ENIF1, BMS1P7, PSPC1P1, SCGB1A1, RP11-77K12.5, UHRF2P1, RP11-1277A3.2, RP11-343C2.7, CTD-2285G11.1,
FADS2B, SFTA3, GCSHP3, CTD-2331H12.8, LRRC37BP1, TRIM26BP, RPS21P4, OR5BK1P, RP11-141C7.5, SEC22B, AC000095.12, TBC1D26, RP11-727A23.1, TEX12, RP11-128B16.5, RP11-143H17.1, CLCA4, TRPV5, GLUD1P3, FAM238A, AC023908.1, ESRRAP2, CLDN34, EEF1DP2, SUGT1P3,
GLUD1P6, PMM2, BRD3OS, RPL23AP11, ZDHHC20, TMED11P, PFN1P6, SPTLC1P1, OR6M3P, TSSK2, TTN, CATSPERZ, PSMB3P2, RP11-505K9.4, ANKRD18CP, LRTM3, RP11-236F9.2, AC018735.1, IMPA1P1, RP11-403P17.5, BMS1P3, RP11-206L10.8, RP11-605P22.1, CD99P1, ENPP7P7
